Disease: nuclear type mitochondrial complex I deficiency 17
Species: Caenorhabditis elegans
Database: Alliance of Genome Resources disease annotations
Description: A nuclear type mitochondrial complex I deficiency that has material basis in homozygous or compound heterozygous mutation in the NDUFAF6 gene on chromosome 8q22.1.
Identifier: DOID:0112078
Synonyms: MC1DN17
Parent terms: is a autosomal recessive disease; is a nuclear type mitochondrial complex I deficiency
Evidence codes: IEA electronic annotation

Associated genes (1):
- nuaf-6 (Phytoene synthase): implicated via orthology, IEA based on NDUFAF6 (Hsa), sicily (Dme)
